microRNA set: GO0086067 av node cell to bundle of his cell communication
Species: Mus musculus
Database: miEAA, miRWalk GO mature

microRNAs (5):
mmu-miR-181a-5p mmu-miR-324-3p mmu-miR-425-5p mmu-miR-149-5p mmu-miR-15a-5p
